Transcription factor: ISL1 (ISL LIM homeobox 1)
Species: Homo sapiens
Database: ChEA3 tissue library, fibroblast
Content: genes co-expressed with the factor in samples of this tissue

Co-expressed genes (300):
MTCO1P27, AC004920.2, HMGB1P19, PATE3, INO80B, CYP4A22, RP11-640N20.1, TAS2R13, C22orf39, RPL12P20, HHIPL2, CTAGE8, NOC3L, ATG4A, RPS4XP3, SMNDC1, ZNF536, RP11-158L12.2, RP11-34P1.1, TMEM273, ZC3H8, AMMECR1L, AP000357.4, RP3-520B18.1, AC011295.1,
OTULIN, DNAI7, TMEM233, PLA2G5, MUC5B, RP11-1023L17.1, RP11-332O19.2, UBE2M, LRRC74BNL, AC011290.5, RIMKLA, RP11-112J1.1, ANKFN1, RP11-815I9.5, RPL10AP6, ADAM29, SNRPGP9, RP11-435I10.4, NEURL1, HYAL3, A1CF, HDDC3, USP8, RP11-193H5.7, SOD1,
SRIP2, NDUFA5P11, CISD2, MRPS14, WNT7B, AF013593.1, GOLGA8G, CALCB, FSAF1, GPAT3, MPPE1, SNX22, CCN6, GMFB, RP11-133K1.1, PNRC2P1, SNRPD3, USP3, LY6G5B, SUMO2, AC006499.1, CETN2, HIGD1AP1, PLA2G10, MRPL57,
HMGB1P8, COX7B, DND1, RP1-128O3.6, SENP5, RPL36AL, NTPCR, SDHAF2, FUT2BP, RPL15P2, RSPH9, RPL12P38, PAQR7, POLR2L, WBP4, CABP7, PIN4, OSBPL6, ZNF286B, HYPK, ALG3, AP000568.2, MRPL14, CH17-39B16.1, KB-1205A7.1,
RGS16, SNRPB2, UQCR10, COX15, UPF3AP2, PDE4C, GLRXP1, ADIRF, C14orf39, PFDN4, SPPL3, RP11-290O12.1, BORCS7, MRPS21, NABP1, NACA4P, TAF1, LSM3, ZNF605, CYP27C1, DNAAF4, ARL3, CRYBG1, RP11-834C11.7, LYRM4,
CNOT6, KIAA1143, DNAJC19, RP11-179A10.2, SNRPF, COX5B, NCALD, POMP, RP13-130D24.1, PAPOLB, GOSR2, DDTL, POLR2J, PSMB2, CABP4, COX20, C1orf94, SDHAF4, RP11-130L8.3, NPL, RP11-484L7.1, HAP1, RP11-153I24.5, USP15, TXN,
KANSL2, MTCO2P27, MND1, RPEL1, TMA7, UQCC3, SERF1A, DNAJC15, POLD4, RBM8A, F7, IGSF6, CFAP74, COXFA4, IER3IP1, KLRB1, MDH2, TOMM22, NUPR1, EPOR, GTF2IP11, MEA1, RP11-1060J15.5, SERF2, KCP,
DERL2, RASD2, TRMT10C, CYP3A43, RP1-290F12.3, SALL1, SLA2, SMARCD3, GADD45GIP1, SNRPD1, KGD4, SPOP, GPX2, NR0B1, AP000347.4, RHEB, NPRL2, C1D, RP11-324H7.1, NDUFB6, UQCRFS1, MCMDC2, RBX1, RP11-458F8.1, MRPS25,
RP11-1085N6.1, SON, EIF4A1P1, SLC60A2P1, RP11-232D9.1, SEM1, KCTD19, RCN2, TMEM223, MGMT, CPB1, DNAJC22, FOXD2, CTD-2521M24.4, TARM1, RP11-819M15.2, RP11-344N17.15, GLIS1, VCF2, KRT18P31, TAF12, IFT22, DDX52, RP11-344N17.3, LCMT2,
RNASE3, HS3ST1, AC027612.6, RNASE2, MRPL17, IL1RAP, LUC7L, OR13C6P, MT1HL1, PAFAH1B2, HSPB3, TCEAL4, CSTB, NUDCD2, YIPF4, BUB3, PAK1IP1, DSTNP4, CSF3R, NIP7, INTS3, SSX9P, EIF5AL1, NDUFAF2, ZNF701,
UBOX5, AP004289.1, RP3-445O10.1, JSRP1, CLVS1, PRDM10, CABLES2, RPA3, P2RX5-TAX1BP3, PAQR5, ZFP64P1, BNIP3P37, NDUFS6, SLC35E4, ZNF135, SMIM10L1, REEP5, KCNQ3, C1QTNF2, CEP41, BAG2, TTC22, MESP1, STMP1, FKBP3,
SKA2, ZBED3, MRPL19, ADK, ERG28, PRICKLE4, XXBAC-BPG248L24.12, FBXL8, NQO1, DIMT1, RP11-734E19.1, COX17, CSAD, BLOC1S1, ACOT13, MRPS17, PHYHD1, RP11-317B17.4, VTI1A, MYCBPAP, POLE4, BCO1, RP11-15G8.1, TRIM7, FUT9
